Organism: Homo sapiens
Source: Harmonizome dataset Pathway Commons Protein-Protein Interactions
Set type: interacting protein
Association: protein-protein associations from low-throughput or high-throughput protein-protein interaction data
Measurement: association by data aggregation

Genes (6):
- PRKACB (protein kinase cAMP-activated catalytic subunit beta)
- HSP90AA1 (heat shock protein 90 alpha family class A member 1)
- PRKACA (protein kinase cAMP-activated catalytic subunit alpha)
- HSP90AB1 (heat shock protein 90 alpha family class B member 1)
- PRKACG (protein kinase cAMP-activated catalytic subunit gamma)
- KCNB1 (potassium voltage-gated channel subfamily B member 1)

Gene list: KCNS3
potassium voltage-gated channel, modifier subfamily S, member 3. Voltage-gated potassium channels form the largest and most diversified class of ion channels and are present in both excitable and nonexcitable cells. Their main functions are associated with the regulation of the resting membrane potential and the control of the shape and frequency of action potentials. The alpha subunits are of 2 types: those that are functional by themselves and those that are electrically silent but capable of modulating the activity of specific functional alpha subunits. The protein encoded by this gene is not functional by itself but can form heteromultimers with member 1 and with member 2 (and possibly other members) of the Shab-related subfamily of potassium voltage-gated channel proteins. This gene belongs to the S subfamily of the potassium channel family. Alternatively spliced transcript variants encoding the same protein have been found for this gene. [provided by RefSeq, Sep 2013] (NCBI Entrez Gene Database, 3790)
Link: http://www.ncbi.nlm.nih.gov/gene/3790
